Organism: Canis lupus familiaris
Source: Gene Ontology annotations
Aspect: molecular function
Evidence codes: IEA electronic annotation

Genes annotated directly (3):
- SLC29A3 (solute carrier family 29 member 3): enables, IEA
- SLC29A1 (solute carrier family 29 member 1): enables, IEA
- SLC29A2 (solute carrier family 29 member 2): enables, IEA

GO term: uracil transmembrane transporter activity
Enables the transfer of uracil, 2,4-dioxopyrimidine, from one side of a membrane to the other.
Identifier: GO:0015210
Parent terms: is a pyrimidine nucleobase transmembrane transporter activity
